MLS003115428
Homo sapiens, DSigDB

Evidence: PubChem bioassay activity

Targets (2):
- GNA15 (G protein subunit alpha 15)
- TAAR1 (trace amine associated receptor 1)
